# Site of double-strand break

Organism: Homo sapiens
Source: Enrichr library Jensen COMPARTMENTS
Set type: proteins located in a subcellular compartment
Resource: http://compartments.jensenlab.org/

Genes (28):
- APLF (aprataxin and PNKP like factor)
- ATF2 (activating transcription factor 2)
- ESCO2 (establishment of sister chromatid cohesion N-acetyltransferase 2)
- H2AX (H2A.X variant histone)
- HELB (DNA helicase B)
- HUS1 (HUS1 checkpoint clamp component)
- HUS1B (HUS1 checkpoint clamp component B)
- KDM4D (lysine demethylase 4D)
- MRE11 (MRE11 double strand break repair nuclease)
- NBN (nibrin)
- PARP3 (poly(ADP-ribose) polymerase family member 3)
- PAXX (PAXX non-homologous end joining factor)
- PHF1 (PHD finger protein 1)
- PRPF19 (pre-mRNA processing factor 19)
- RAD18 (RAD18 E3 ubiquitin protein ligase)
- RAD50 (RAD50 double strand break repair protein)
- RAD51 (RAD51 recombinase)
- RNF138 (ring finger protein 138)
- RNF168 (ring finger protein 168)
- RNF169 (ring finger protein 169)
- RNF8 (ring finger protein 8)
- SETMAR (SET and mariner transposase domain methyltransferase)
- SLF1 (SMC5/6 complex localization factor 1)
- SLF2 (SMC5/6 complex localization factor 2)
- SMARCAD1 (SNF2 related chromatin remodeling ATPase with DExD box 1)
- SMC5 (structural maintenance of chromosomes 5)
- SMC6 (structural maintenance of chromosomes 6)
- VCP (valosin containing protein)
